RAMP1 (Homo sapiens): relations recorded in MSigDB transcription factor motif sets

RAMP1 has its expression controlled by CEBPA; PDX1.